# Hemoglobinuria, Paroxysmal

Organism: Homo sapiens
Source: DisGeNET, all sources
Class: Disease or Syndrome

Score 0.3 or more (2):
PIGA, PIGT

Score below 0.1, mostly text-mined (7):
CD59 CD55 HLA-DQA1 HLA-DQB1 HLA-DRB1 PLAU TERC

UMLS: C0019050
